microRNA set: UGAAGUG
Species: Homo sapiens
Database: miEAA, miRBase Seed family mature

microRNAs (2):
hsa-miR-3616-5p, hsa-miR-573
